Organism: Homo sapiens
Source: BloodGen3 blood transcription modules
Method: co-expression across 16 blood transcriptome conditions

Genes (16):
- AFTPH (aftiphilin)
- C18orf32 (chromosome 18 open reading frame 32)
- EAF1 (ELL associated factor 1)
- FLI1 (Fli-1 proto-oncogene, ETS transcription factor)
- GPBP1 (GC-rich promoter binding protein 1)
- GPBP1L1 (GC-rich promoter binding protein 1 like 1)
- HERPUD2 (HERPUD family member 2)
- HHEX (hematopoietically expressed homeobox)
- PMAIP1 (phorbol-12-myristate-13-acetate-induced protein 1)
- SAP30L (SAP30 like)
- SAR1A (secretion associated Ras related GTPase 1A)
- SLBP (stem-loop histone mRNA binding protein)
- SP3 (Sp3 transcription factor)
- TAB2 (TGF-beta activated kinase 1 (MAP3K7) binding protein 2)
- TANK (TRAF family member associated NFKB activator)
- TDP2 (tyrosyl-DNA phosphodiesterase 2)

Module: M14.67 Gene transcription
Module aggregate: A32
